# Nem1-Spo7 phosphatase complex

Organism: Rattus norvegicus
Source: Gene Ontology annotations
Aspect: cellular component
Evidence codes: IEA electronic annotation; ISO sequence orthology; ISS sequence or structural similarity

A protein serine/threonine phosphatase complex that is involved in nuclear envelope organization, and contains proteins known in budding yeast as Nem1p and Spo7p.

Genes annotated directly (2):
- Cnep1r1 (CTD nuclear envelope phosphatase 1 regulatory subunit 1): part of, IEA; ISO
- Ctdnep1 (CTD nuclear envelope phosphatase 1): part of, ISS; ISO

Identifier: GO:0071595
Parent terms: is a protein serine/threonine phosphatase complex; is a membrane protein complex; part of nuclear outer membrane-endoplasmic reticulum membrane network
